Cell type: Pc early, Brain
Species: Mus musculus
Database: singleCellBase
Papers: Resolving medulloblastoma cellular architecture by single-cell genomics
Tissue: Brain

Markers, PMID 31341285 (2):
- Foxp2 (forkhead box P2)
- Lhx5 (LIM homeobox protein 5)
